Compound: CP-866087
Species: Homo sapiens
Database: Probes & Drugs

Targets (4):
- OPRD1 (opioid receptor delta 1): cellular pActivity 6.77
- KCNH2 (potassium voltage-gated channel subfamily H member 2): biochemical pActivity 5.8
- OPRM1 (opioid receptor mu 1): antagonist; cellular pActivity 9.28; drug target
- OPRK1 (opioid receptor kappa 1): cellular pActivity 7.38
